Relations of Homo sapiens ALOX5 in MSigDB transcription factor motif sets, through Pathway Commons

ALOX5 has its expression controlled by SREBF1.